# regulation of glycoprotein biosynthetic process

Organism: Homo sapiens
Source: miEAA, miRPathDB GO Biological process mature

microRNAs (9):
- hsa-miR-95-5p
- hsa-miR-3690
- hsa-miR-192-5p
- hsa-miR-215-5p
- hsa-miR-433-5p
- hsa-miR-34a-3p
- hsa-miR-184
- hsa-miR-6755-3p
- hsa-miR-125a-5p
